protein autophosphorylation
Macaca mulatta, Gene Ontology annotations

The phosphorylation by a protein of one or more of its own amino acid residues (cis-autophosphorylation), or residues on an identical protein (trans-autophosphorylation).

Identifier: GO:0046777
Synonyms: protein amino acid autophosphorylation
Parent terms: is a protein phosphorylation
Aspect: biological process
Evidence codes: ISS sequence or structural similarity

Genes annotated directly (2):
- INSR (insulin receptor): involved in, ISS
- MOS (MOS proto-oncogene, serine/threonine kinase): involved in, ISS
